Tricuspid Valve Atresia MP:0006123
Mus musculus, Enrichr library MGI Mammalian Phenotype Level 4 2024

Set type: genes associated with a phenotype
Resource: http://www.informatics.jax.org/

Genes (9):
- Lefty1 (left right determination factor 1)
- Smad6 (SMAD family member 6)
- Lefty2 (left-right determination factor 2)
- Hey2 (hairy/enhancer-of-split related with YRPW motif 2)
- Mmp21 (matrix metallopeptidase 21)
- Cc2d2a (coiled-coil and C2 domain containing 2A)
- Nkx2-5 (NK2 homeobox 5)
- Zfpm2 (zinc finger protein, multitype 2)
- Psme4 (proteasome (prosome, macropain) activator subunit 4)
